# lipid catabolic process

Organism: Saccharomyces cerevisiae S288C
Source: Gene Ontology annotations
Aspect: biological process
Evidence codes: IDA direct assay

The chemical reactions and pathways resulting in the breakdown of lipids, compounds soluble in an organic solvent but not, or sparingly, in an aqueous solvent.

Genes annotated directly (1):
- TLD1 (triglyceride-associated lipolysis regulator TLD1): acts upstream of or within, IDA (occurs in lipid droplet) PMID:37889293

Further genes annotated to more specific terms (53):
- AIM45 (Aim45p)
- ANT1 (Ant1p)
- ATG15 (triglyceride lipase ATG15)
- AYR1 (acylglycerone-phosphate reductase)
- BIO1
- CIR1 (Cir1p)
- CIT3 (citrate (Si)-synthase CIT3)
- DCI1 (putative dodecenoyl-CoA isomerase DCI1)
- DPL1 (sphinganine-1-phosphate aldolase DPL1)
- ECI1 (dodecenoyl-CoA isomerase)
- EEB1 (medium-chain fatty acid ethyl ester synthase/esterase)
- EGH1 (hydrolase)
- EHT1 (medium-chain fatty acid ethyl ester synthase/esterase)
- FAA2 (medium-chain fatty acid-CoA ligase FAA2)
- FMP30 (N-acetylphosphatidylethanolamine-hydrolyzing phospholipase D)
- FOX2 (bifunctional hydroxyacyl-CoA dehydrogenase/enoyl-CoA hydratase FOX2)
- GDE1 (glycerophosphocholine phosphodiesterase)
- ICL2 (methylisocitrate lyase ICL2)
- IDP3 (isocitrate dehydrogenase (NADP(+)) IDP3)
- ISC1 (inositol phosphosphingolipid phospholipase)
- LDH1 (triacylglycerol lipase)
- LPX1 (triglyceride lipase)
- MDH3 (malate dehydrogenase MDH3)
- MGL2 (putative carboxylic ester hydrolase)
- MPO1 (2-hydroxy-palmitic acid dioxygenase MPO1)
- NTE1 (lysophospholipase)
- PAH1 (phosphatidate phosphatase PAH1)
- PDH1 (putative 2-methylcitrate dehydratase)
- PGC1 (phosphatidylglycerol phospholipase)
- PLB1 (lysophospholipase)
- PLB2 (lysophospholipase)
- PLB3 (lysophospholipase)
- PLC1 (phosphatidylinositol phospholipase C)
- POT1 (acetyl-CoA C-acyltransferase)
- POX1 (acyl-CoA oxidase)
- PXA1 (ATP-binding cassette long-chain fatty acid transporter PXA1)
- PXA2 (ATP-binding cassette long-chain fatty acid transporter PXA2)
- PXP1 (putative indolepyruvate decarboxylase family protein)
- SCS3 (fatty acyl-CoA diphosphatase)
- SPO1 (putative carboxylic ester hydrolase)
- SPO14 (phospholipase D)
- SPS19 (2,4-dienoyl-CoA reductase (NADPH))
- TES1 (palmitoyl-CoA hydrolase)
- TGL2 (triglyceride lipase)
- TGL3 (bifunctional triglyceride lipase/lysophosphatidylethanolamine acyltransferase)
- TGL4 (triacylglycerol lipase)
- YDC1 (alkaline dihydroceramidase)
- YFT2 (Yft2p)
- YHR140W (uncharacterized protein)
- YJR154W (uncharacterized protein)
- YJU3 (acylglycerol lipase)
- YPC1 (phytoceramidase)
- YPR147C (bifunctional triacylglycerol lipase/ester hydrolase)

Identifier: GO:0016042
Synonyms: lipid breakdown; lipid catabolism; lipid degradation; lipolysis
Parent terms: is a lipid metabolic process; is a catabolic process
Child terms with annotated genes: steroid catabolic process (1); fatty acid catabolic process (27); phospholipid catabolic process (12); sphingolipid catabolic process (5); glycerolipid catabolic process (17); fatty acid derivative catabolic process (2)
